# UBA1

Organism: Saccharomyces cerevisiae
Source: YeastEnrichr library PPI Hubs BioGRID 2018
Set type: interaction partners of the named gene

Genes (60):
SEN15, MMS22, MRK1, SMK1, RPS31, YCK3, SBP1, ILV2, CHK1, POL12, CSL4, RAD6, UBC7, PUF2, UBC9, ULP2, FOL2, CMR1, UBC12, UBC13, DHH1, ADE3, SSB2, KSP1, RPN11,
UBC1, UBC, STI1, CMD1, NAB2, SSE2, HSP104, UBC6, UBI4, PUF3, CYS3, PRP6, ECM29, SKS1, ULP1, IPL1, UBA1, CTK3, RPN1, RAX2, CDC34, RPN10, HRR25, RPT1, PEX4,
RPT5, YDR415C, UBC4, KIN2, NUP133, ESP1, SER1, YCK1, TEF1, RAD59
